microRNA set: EIF3I
Species: Homo sapiens
Database: miEAA, NPInter mature

microRNAs (51):
- hsa-miR-6835-3p
- hsa-miR-671-3p
- hsa-miR-523-3p
- hsa-miR-4770
- hsa-miR-330-3p
- hsa-miR-320b
- hsa-miR-532-3p
- hsa-miR-942-5p
- hsa-miR-519c-3p
- hsa-miR-526a-5p
- hsa-miR-138-2-3p
- hsa-miR-1270
- hsa-miR-518e-3p
- hsa-miR-520c-3p
- hsa-miR-92a-1-5p
- hsa-miR-25-3p
- hsa-miR-320d
- hsa-miR-193b-3p
- hsa-miR-519a-3p
- hsa-miR-522-3p
- hsa-miR-620
- hsa-miR-363-5p
- hsa-miR-497-3p
- hsa-miR-32-3p
- hsa-miR-580-3p
- hsa-miR-1248
- hsa-miR-518d-3p
- hsa-miR-92b-3p
- hsa-miR-3681-3p
- hsa-miR-216a-3p
- hsa-miR-4429
- hsa-miR-27b-3p
- hsa-miR-1303
- hsa-miR-15b-5p
- hsa-miR-518f-3p
- hsa-miR-3176
- hsa-miR-376a-5p
- hsa-miR-342-3p
- hsa-miR-526b-3p
- hsa-miR-149-3p
- hsa-miR-370-3p
- hsa-miR-3182
- hsa-miR-212-5p
- hsa-miR-1237-3p
- hsa-miR-367-3p
- hsa-miR-556-3p
- hsa-miR-127-5p
- hsa-miR-28-3p
- hsa-miR-519b-3p
- hsa-miR-23c
- hsa-miR-320c
